Disease: cone-rod dystrophy 14
Species: Homo sapiens
Database: Alliance of Genome Resources disease annotations
Description: A cone-rod dystrophy that is characterized by deterioration of the cone in childhood or early adult life and progressive deterioration of the rod photoreceptor cells in later life that has material basis in mutation in the GUCA1A gene on chromosome 6p21.1.
Identifier: DOID:0080314
Synonyms: COD3; cone dystrophy 3; CORD14; GUCA1A-RELATED CONDITION; GUCA1A-RELATED DISORDERS
Parent terms: is a cone-rod dystrophy; is a retinitis pigmentosa
Evidence codes: IAGP association of genotype and phenotype

Associated genes (1):
- GUCA1A (guanylate cyclase activator 1A): implicated, IAGP
